Organism: Homo sapiens
Source: miEAA, GO Annotations indirect mature

microRNAs (127):
- hsa-miR-3152-3p
- hsa-miR-6785-5p
- hsa-miR-18a-5p
- hsa-miR-216b-5p
- hsa-miR-527
- hsa-miR-342-3p
- hsa-miR-1226-3p
- hsa-miR-611
- hsa-miR-513b-5p
- hsa-miR-6815-3p
- hsa-miR-125b-2-3p
- hsa-miR-6129
- hsa-miR-4739
- hsa-miR-4644
- hsa-miR-8085
- hsa-miR-4457
- hsa-miR-4436b-3p
- hsa-miR-3175
- hsa-miR-122-5p
- hsa-miR-4306
- hsa-miR-1247-3p
- hsa-miR-143-5p
- hsa-miR-25-3p
- hsa-miR-4421
- hsa-miR-516a-3p
- hsa-miR-6868-3p
- hsa-miR-6876-5p
- hsa-miR-548aw
- hsa-miR-6759-5p
- hsa-miR-624-5p
- hsa-miR-6731-5p
- hsa-miR-3131
- hsa-miR-137-3p
- hsa-miR-149-3p
- hsa-miR-6883-5p
- hsa-miR-7-1-3p
- hsa-miR-570-5p
- hsa-miR-4311
- hsa-miR-6879-5p
- hsa-miR-330-3p
- hsa-miR-18b-5p
- hsa-miR-6754-5p
- hsa-miR-4756-5p
- hsa-miR-5699-3p
- hsa-miR-367-3p
- hsa-miR-1207-5p
- hsa-miR-6778-5p
- hsa-miR-92a-3p
- hsa-miR-3928-3p
- hsa-miR-4441
- hsa-miR-548ai
- hsa-miR-3616-3p
- hsa-miR-3659
- hsa-miR-6133
- hsa-miR-6127
- hsa-miR-32-5p
- hsa-miR-4795-3p
- hsa-miR-3162-5p
- hsa-miR-6750-5p
- hsa-miR-141-5p
- hsa-miR-450b-5p
- hsa-miR-4648
- hsa-miR-4537
- hsa-miR-3944-5p
- hsa-miR-1248
- hsa-miR-1229-3p
- hsa-miR-3915
- hsa-miR-184
- hsa-miR-1233-5p
- hsa-miR-3123
- hsa-miR-6827-5p
- hsa-miR-7162-5p
- hsa-miR-8061
- hsa-miR-9500
- hsa-miR-6758-5p
- hsa-miR-4760-5p
- hsa-miR-7-2-3p
- hsa-miR-7843-5p
- hsa-miR-6796-5p
- hsa-miR-4265
- hsa-miR-93-5p
- hsa-miR-1237-3p
- hsa-miR-5584-5p
- hsa-miR-124-3p
- hsa-miR-4456
- hsa-miR-6748-3p
- hsa-miR-6822-5p
- hsa-miR-18a-3p
- hsa-miR-4763-3p
- hsa-miR-6856-5p
- hsa-miR-8066
- hsa-miR-6851-5p
- hsa-miR-4270
- hsa-miR-4296
- hsa-miR-331-3p
- hsa-miR-4710
- hsa-miR-518a-5p
- hsa-miR-185-5p
- hsa-miR-7152-5p
- hsa-miR-4476
- hsa-miR-378a-3p
- hsa-miR-4322
- hsa-miR-6735-5p
- hsa-miR-4724-3p
- hsa-miR-5589-3p
- hsa-miR-6165
- hsa-miR-6130
- hsa-miR-376a-5p
- hsa-miR-126-5p
- hsa-miR-4735-3p
- hsa-miR-4769-5p
- hsa-miR-548ag
- hsa-miR-516b-3p
- hsa-miR-548ba
- hsa-miR-548g-3p
- hsa-miR-4632-5p
- hsa-miR-1321
- hsa-miR-6760-5p
- hsa-miR-3689d
- hsa-miR-16-5p
- hsa-miR-4654
- hsa-miR-6721-5p
- hsa-miR-363-3p
- hsa-miR-92b-3p
- hsa-miR-7854-3p
- hsa-miR-4510
- hsa-miR-4728-5p

microRNA set: vacuolar proton-transporting V-type ATPase complex assembly (GO:0070072)
